# photoreceptor R6 precursor cell

Organism: Drosophila melanogaster
Source: Alliance of Genome Resources curated wild-type expression

Immature neuron of the eye disc that will develop into a photoreceptor cell R6 of the adult eye. It forms during the second mitotic wave and joins the precursor cells of the five-cell ommatidial precursor cluster to form the eight-cell ommatidial precursor cluster.

Genes expressed here (1):
- pnt (pointed): (third instar larval stage, in situ reporter) PMID:33253156

Identifier: FBbt:00048008
Parent terms: is a eye photoreceptor precursor cell
